Organism: Mus musculus
Source: Alliance of Genome Resources disease annotations
Evidence codes: IEA electronic annotation

Associated genes (1):
- Fhl1 (four and a half LIM domains 1): implicated via orthology, IEA based on FHL1 (Hsa)

Disease: Uruguay faciocardiomusculoskeletal syndrome
A syndrome characterized by distinctive facial appearance, muscular hypertrophy, and cardiac ventricular hypertrophy that has material basis in hemizygous mutation in the FHL1 gene on chromosome Xq26.3.
Identifier: DOID:0112148
Synonyms: faciocardiomusculoskeletal syndrome, Uruguay type; FCMSU
Parent terms: is a cardiomyopathy; is a muscular disease; is a syndrome; is a Facies; is a Multiple Abnormalities
